Organism: Mus musculus
Source: miEAA, miRTarBase mature

microRNAs (2):
- mmu-miR-301b-3p
- mmu-miR-181a-5p

microRNA set: Epc2
